Organism: Homo sapiens
Source: DoRothEA, low-confidence levels D and E
Confidence scale: A (highest, curated) to E (lowest, predicted from motifs or co-expression)

Confidence E, positive mode of regulation (179):
ZNF84, RBM41, ZNF555, CEP295, MCM9, ZNF571, ZNF175, SKP2, ASB7, ORC4, ATXN3, BPTF, DCAF17, ZNF626, RBM43, CUL5, NEMP1, ARID4A, ZBTB41, ZNF790, RAD50, KRABD5, ZNF383, ZNF112, FBXO3,
ZBTB14, ZNF429, ATF7IP, TOGARAM1, ZNF292, DPP8, ZNF708, ZNF225, ZFP14, MINDY2, TTC21B, ZNF420, SENP7, SLC25A40, MMS22L, NBPF12, DENND10, TUBGCP3, MRS2, ETAA1, RPAP2, RSBN1L, ZNF519, REST, LRRC37B,
TNRC6B, ZNF418, PKN2, TASOR, MBLAC2, PPIP5K2, APPBP2, ZFP82, DPY19L4, ZNF439, AKAP10, CEP97, INTS2, ZNF347, BAZ2B, SPATA7, ZMYM4, MTX3, UBN2, KPNA5, ZNF260, ZNF776, ACVR2A, LRIG2, CEP44,
ZNF461, ZNF615, LNPEP, ZKSCAN3, ZNF607, ZNF568, SKIC3, ZNF397, ZNF644, ZNF354C, CPLANE1, ZNF264, SEPSECS, PSIP1, MBTD1, ZNF507, RMI1, KRIT1, TENT2, ZNF765, QSER1, CRYZL1, FANCM, ABRAXAS1, CCP110,
SCYL3, OBI1, USP28, TYW5, CLASP2, CCDC186, ZC3H14, ZSCAN12, SETDB2, BICRAL, DOP1A, CCDC66, USP46, UBXN7, GPALPP1, RFX7, NHLRC2, ZNF793, CBR4, ZNF836, WDR48, ZNF736, ZNF701, ZMYM1, SUPT20H,
NHLRC3, ZNF766, MED23, ZNF91, TMEM161B, THUMPD1, ZFP90, ERI2, BRWD1, MLLT10, TRIM23, RUFY2, EFCAB7, ALG10B, RBAK, GOPC, ZBTB44, ZNF585B, TMTC3, VPS36, ZNF43, ZNF606, NCOA2, ZNF721, RCOR3,
THAP6, ZNF253, ACVR2B, KLHL28, RNF170, EIF2AK2, ZNF451, MPHOSPH9, ZNF570, NSD3, TNRC6A, ZNF180, ZNF148, ZNF585A, PTPN4, CHD6, VPS50, CARF, CRBN, CASP8AP2, HAUS3, STX7, ZNF566, ZNF623, PUM2,
FBXL4, RSF1, ZNF510, NAA16

Transcription factor: ZFP30 (ZFP30 zinc finger protein)
